# child abuse behavior

Organism: Homo sapiens
Source: DisGeNET, all sources
Class: Mental or Behavioral Dysfunction

Score below 0.1, mostly text-mined (40):
FKBP5 SLC6A4 CRHR1 MAOA BDNF NR3C1 OXTR CRH CRP ACE ADA ADARB1 ASCL1 CAPS CD38 COL1A1 COL1A2 DRD4 FANCB FLT4 GYPA HTR2A HTR3A INSRR KRT7
NT5E OPRK1 POMC TAL1 WASF1 PKD2L1 CPQ WDHD1 RRS1 SCLY FOXP2 TPH2 BED LINC02210-CRHR1 LOC110806262

UMLS: C0008060
